PKN1 (protein kinase N1)
Homo sapiens, KEA3, HIPPIE library

Content: binding partners from HIPPIE

Interacting proteins (67):
ACTN1 ACTN2 AEN AKAP9 AKT1 ARHGAP10 ARHGAP26 ASH2L CASP3 CCDC85B CCNT2 CD44 CD81 CDC25C CDR2 CEP57L1 COG6 GOLGA2 H1-1 HDAC5 HDAC6 HNRNPL HOMER3 HSP90AA1 HSP90AB1
KBTBD8 KDM1A KRT15 MAGEA10 MAP2K3 MAP2K6 MAP3K20 MAPK11 MAPK12 MAPK14 MAPK9 MAPT MARCKS MBP MID1 NEFH NEFL NEUROD2 NTRK1 PA2G4 PDK1 PDPK1 PKN1 PLAUR PLD1
PPM1A PPM1G PRKCB RBBP5 RHOA SPRR2D SSX2IP TBXA2R TNFRSF1B TOM1L1 TRAF1 TRAF2 TUBA1A VIM WDR5 ZFAND6 ZNF282
